Organism: Homo sapiens
Source: Gene Ontology annotations
Aspect: cellular component
Evidence codes: IBA biological aspect of ancestor; IEA electronic annotation

Genes annotated directly (5):
- AP2B1 (adaptor related protein complex 2 subunit beta 1): is active in, IEA
- AP2M1 (adaptor related protein complex 2 subunit mu 1): is active in, IEA
- DNAJC6 (DnaJ heat shock protein family (Hsp40) member C6): is active in, IEA
- PICALM (phosphatidylinositol binding clathrin assembly protein): is active in, IBA
- SNAP91 (synaptosome associated protein 91): is active in, IBA

GO term: extrinsic component of presynaptic endocytic zone membrane
The component of the presynaptic endocytic zone membrane consisting of gene products and protein complexes that are loosely bound to one of its surfaces, but not integrated into the hydrophobic region.
Identifier: GO:0098894
Parent terms: is a extrinsic component of presynaptic membrane; part of presynaptic endocytic zone membrane
